Organism: Mus musculus
Source: MSigDB 2026.2.Mm, GO molecular function

Members (825):
Myl1, Mrpl18, Cryba1, Ksr1, Cldn7, Krt15, Crybb1, Rpl27rt, Rplp2, Psma7, Mrpl12, Nefh, Hmgcl, H2az2, Mrpl24, Actr3, Tle6, Krt5, Csrp1, Copb1, Cul4a, Col4a2, Mal2, Cldn34c1, Efemp1,
Krt25, Krt1, Cldn10, Krt84, Rpl38, Rapsn, Mrpl48, n-R5s197, Rps3a1, Pclo, n-R5s136, Vcl, Sptbn1, Agrn, Rpl14, Ubb, Tsga10, Rps6, Col25a1, Thbs1, Mrps10, Mrps22, Krt73, Lamb2, Ibsp,
Ctnnd2, Rpl37, Mrpl9, Rps26, Prph, Krt34, Rims2, Col6a5, n-R5s109, H3c1, Rps24, Cul7, Igf1r, Tmem30a, Jph1, Tubb2b, Rps16, Zan, Mrps21, Cldn6, H2ac12, Thbs4, Krt75, Krt79, Arpc3,
Myom2, Ogn, Psma6, Gadd45gip1, Insr, Crygb, Ooep, H2bw2, Krt78, Actl7b, Tpm1, Samt3, Bgn, Bglap3, Col28a1, Krt19, Scara3, Cpox, Tubb4b, Actbl2, Add1, Cldn3, Muc2, B2m, Rpl11,
Upk1b, Psma5, Hmcn2, Gm6525, Mrpl19, Add2, Mylpf, Cldn9, Skp1, Fbln2, Arcn1, Cldn4, Macf1, Cldn34b4, Tgfbi, Rpl7, Cldn17, Col6a6, n-R5s185, H2ac25, Col19a1, n-R5s194, Copg1, Creld2, Ambn,
Mrpl35, Nup107, Prg2, H2bc14, Srbd1, Vps25, Tecta, Ubc, Ntn4, Tube1, Cul2, Dmd, n-R5s64, Rpl41, Mall, Nid1, Rimbp2, Sprr2a1, Mrps14, Plec, Cryba2, Dsp, Krt36, n-R5s33, Epb41l1,
Cldn23, Ctbp2, Epb41l2, Creld1, n-R5s25, Otog, Krt28, Tpr, Krtap3-3, Actrt1, Rpl12, Rpl39l, n-R5s86, Fbn2, H1f3, Bsn, Rps15a, Lamc1, Actb, Map2k2, Flg, Col9a1, Mfap2, Mip, Cldn34b1,
Krt18, Capn3, Col16a1, Col5a3, Rpl13, Panx2, Zp3, Nefm, Mfge8, Tuba4a, Vwa5a, Fgg, Krt32, Erc1, Col9a3, Ltbp2, Dusp19, Psmb3, Tinagl1, Nup205, Krt71, Mrps11, Hapln4, Nup155, H2al1b,
Col4a6, Col8a1, Krt90, Crocc, Rplp1rt, Igfbp6, n-R5s151, Ltbp4, Csrp2, n-R5s209, Cul4b, Dst, Ndufab1, Cldn22, Col18a1, H2ab1, Ltbp1, Mrpl21, Acte1, Rpl10a, Papln, Mrpl27, Map2k1, Actl7a, Chic2,
n-R5s210, Mrps28, Ctnna2, Tubb2a, n-R5s71, Fcgbpl1, Hspg2, Septin7, Rpl22, H2ac4, Sprr1a, Cryaa, Actl9, n-R5s12, Tubb1, H2aj, Cldn1, Tubg1, Rps14, Clta, Fras1, Rsl24d1, Lmntd2, 2310079G19Rik, Col11a2,
Samt2, Rpl7l1, Psmd13, Zp1, Krt33b, Krt23, Rpl30, Lum, Col6a3, Nup35, Ddb1, Uba52, Cryga, Stx2, Pcolce2, Crygf, Rps27a, n-R5s162, Rps27, Arpc4, Crybb3, Sprr1b, Krt16, H2ac1, H4c1,
Lama2, Rpl37a, H2al1e, n-R5s1, Mrpl15, n-R5s102, n-R5s65, Col3a1, Col4a5, Tpm2, Loricrin, Mrpl1, Krt82, Col8a2, Krt42, H2bc1, Adipoq, Arc, Sntb1, Cryge, n-R5s173, Lyrm4, Rplp0, Krt85, Lim2,
Acta2, Rpl17, Vtn, Krt2, Rpl18, Col1a2, Col7a1, Mrpl16, Des, n-R5s28, H1f6, Rpl26, Col2a1, Ank3, Actn1, Col6a1, Col6a4, Rpl18a, Emilin1, Shank3, Tubb5, Hspb6, Tubd1, Cldn25, H2bc18,
Arpc5, Lama4, Krt81, Rpl35a, Spon1, Rps15, Mfap1b, Arpc1b, Lama3, Col4a4, n-R5s152, Actr10, Nup160, Mrps17, Acta1, Crybb2, Col1a1, Synm, Col22a1, Krt10, Mapk8ip3, H2ac24, Mrpl22, Nup98, Tectb,
Nlrp5, Khdc3, Psma3, Krt80, n-R5s93, Rpl39, Cltc, n-R5s13, Bglap2, H1f0, Krt40, n-R5s7, Mrps18a, Upk2, Nefl, Gpm6b, Rpl22l1, Thbs2, Krt20, n-R5s2, H3f4, Rpl23a, Actn4, H2ax, Rpl29,
n-R5s41, Col24a1, Crybg3, Cul5, Iqgap1, Rps5, Npnt, Mrps34, Mrpl47, Krt7, Actg1, Muc5b, Fau, Cope, Krtap26-1, Gm5414, Gm49336, Nup214, Ndc1, H2al1o, Mrpl52, Lamb1, Cldn34d, Nup93, Mrpl57,
Krt77, Myl2, Padi6, Actg2, Rpl21, Fgb, Actn2, Fbn1, Bmper, Cul3, Ctnna1, n-R5s204, H1f4, Mrpl55, Popdc3, Prelp, Krt12, Lama5, Mapk8ip2, Mrpl32, Rps27l, H1f2, Psma4, Cylc2, n-R5s92,
Olfm4, Mfap5, Ppl, Rpsa, Samt2b, Sec31b, Mybpc2, Dcn, Pllp, Col23a1, Mrps18c, H1f10, Sptbn4, n-R5s58, Rplp1, Cul1, H3c13, Krt88, Rpl19, Cldn5, Dmbt1, Pxdn, H2ac13, Hmox1, Krt35,
Nup62cl, H2ac20, Krt13, Rpl35, Fga, Mbp, Lamc2, Emilin2, Rps12, H1f1, Eln, Sptbn2, H2ap, Ksr2, Dag1, Mrps35, Actr2, Krt6b, Seh1l, H2bc12, H2ac15, Tubb3, Mrps6, Rps8, Thbs3,
Dap3, Sspo, Pom121, Nup88, Rps3, Mfap1a, Krt39, Sntb2, Psma1, Odf2, Cldn16, Nup133, Emid1, Mrps7, Krt17, Cldn34a, Lad1, Tubal3, Actrt2, Mrps2, Ina, Col14a1, Rps11, H2ac23, Tubb6,
Rpl24, Lamb3, Tnnt2, Myl9, n-R5s211, Mrpl23, Bglap, Homer1, H2ac11, Crygc, Mrps23, Myl6, Col17a1, Rps4x, Tln1, Postn, Col5a1, Fbln1, Nup85, Psmd6, Nid2, Copa, Cldn14, Macroh2a1, Tuba8,
Oc90, Fcgbp, Panx1, Mrpl36, Muc5ac, Colq, Myh11, Dnm3, Myom3, H2ac21, Rpl3, Sprr2d, Rpl15, H2ac22, Rps25, Cldn34c5, Add3, Rpl9, Zp2, Cmtm8, Col6a2, Marveld1, Cldn15, Col10a1, Ppfia2,
Gps1, Krt31, n-R5s5, H2bc26, Isg15, Dlg4, Comp, Krt76, Rpl10l, Rps7, Rpl32, Mrps9, Col9a2, Tanc2, Atp5f1d, Actl10, Mmrn1, Rpl13a, Panx3, Mapk8ip1, Rps10, Popdc1, Cldn34b2, Tuft1, Col27a1,
Rims3, Krt4, Rps18, Pom121l2, Fbln5, Ank2, n-R5s195, Igfbp7, Pxn, Sprr2e, Mrpl43, Cldn2, Macroh2a2, Lmnb2, Cldn11, n-R5s127, Krt33a, Rpl34, Sptb, Mrpl45, Rpl4, Rps20, Spag9, Mrps5, H2bc27,
Krt83, Mrps18b, Popdc2, Nup153, Cldn24, Lama1, H2bl1, Mmrn2, Cylc1, Csrp3, Myom1, Mrpl28, n-R5s88, Mrpl13, H2ac6, Mrps24, Mrpl17, Actrt3, Spock2, Eppk1, Plp1, Rps13, Ttn, Rps29, Matn2,
Gm5478, Nexn, Psmb4, Arpc2, Mrps12, H2ab3, Tgm3, Psma2, Evpl, n-R5s60, Srpx2, Mrpl11, Krt9, Cldn34b3, Shank1, Akap13, H2al1n, Mybph, Map1s, Krt14, Rps19, Epb41, Rps21, Col13a1, Rpl28,
Muc6, Cldn34c6, Krtap27-1, Slit2, H1f5, Vwa1, Lmnb1, Bfsp2, H2ac7, Sparc, Mrps15, H2bc22, Mrpl20, Magi2, Mrpl39, H3f3c, Mrpl33, Samt4, Ntn1, Mrpl54, Bfsp1, Rpl5, Cryba4, Actc1, Nup188,
Hapln1, Cldn8, Pnpla1, Tln2, H2bc21, Gfap, Reln, Tuba1a, Krt26, Rpl36, Ccdc6, H1f8, Rpl32-ps1, Snta1, Mrpl49, Cltb, H2al2a, Rps23, Rpl31, Vcan, Erc2, Crygs, Mrps31, Rpl6, H2al1k,
Krtap3-1, Psmb1, Rps9, Krt86, Psmb2, Tuba1b, Matn4, Vwf, Cldn18, Krt87, Sntg2, Mfap4, Mrps30, Hmga1, Nup62, Mal, Ncmap, H2ac10, Krtap3-2, Rpl10, H2bc9, Cldn13, Tnc, Mrpl2, Shank2,
mt-Rnr1, Dbnl, Efemp2, Crygn, Mobp, Krtap11-1, Mrps16, Tuba1c, Copg2, Camk2b, Mrpl10, n-R5s115, Krt6a, Rps2, Mrpl40, Dlg2, Mrpl37, Mrpl3, Ahnak, Dlgap1, Map1a, Rps17, Hmcn1, H2ac8, Git1,
Krt27, Rims1, Mrpl46, Rpl23, Krt72, Gm6133, Col15a1, Cenpa, Dlg1, Sntg1, Ecm1, Lmna, Hp1bp3, Mrpl30, Mpp2, Amelx, H2bc3, Epb41l3, Hspb2, Tcap, Cldn34c4, H2al1a, Crygd, Rps28, Rpl7a,
Myl6b, Krt24, H2al1m, Mybpc1, H2al1j, Cldn20, Mrpl41, Sprr2i, Tubb4a, Mybpc3, Nup54, Enam, Col11a1, Dlg3, H2ab2, Rpl3l, Sec31a, Rpl36a, Sh3rf1, Col12a1, Col4a1, Cryab, Megf11, Rpl8, Cldn34c3,
Psmd11, Copb2, Otogl, Col5a2, Mrpl14, Pdlim3, Cldn19, Krt222, Col4a3, Mrps25, Dpt, Mrpl34, H2az1, Sec13, Rpl27a, Pls3, Fn1, Mrpl51, Aspn, Vim, Mrpl4, mt-Rnr2, Krtap24-1, Cldn34c2, Rpl27

Set: GOMF_STRUCTURAL_MOLECULE_ACTIVITY
structural molecule activity
Exact source: GO:0005198
